# negative regulation of immature T cell proliferation in thymus

Organism: Homo sapiens
Source: Gene Ontology annotations
Aspect: biological process
Evidence codes: IEA electronic annotation; IMP mutant phenotype; ISS sequence or structural similarity

Any process that stops, prevents, or reduces the frequency, rate or extent of immature T cell proliferation in the thymus.

Genes annotated directly (4):
- BMP4 (bone morphogenetic protein 4): involved in, IMP PMID:12421925
- CDKN2A (cyclin dependent kinase inhibitor 2A): involved in, ISS
- IHH (Indian hedgehog signaling molecule): involved in, ISS; IEA
- TMEM131L (transmembrane 131 like): involved in, IMP PMID:23690469

Identifier: GO:0033088
Synonyms: negative regulation of thymic T cell proliferation; negative regulation of thymocyte cell proliferation; negative regulation of thymocyte proliferation
Parent terms: is a regulation of immature T cell proliferation in thymus; is a negative regulation of T cell differentiation in thymus; is a negative regulation of immature T cell proliferation
Regulates: negatively regulates immature T cell proliferation in thymus
